# Nitisinone

Organism: Homo sapiens
Source: DSigDB
Evidence: approved drug, PubChem bioassay activity

Targets (1):
- HPD (4-hydroxyphenylpyruvate dioxygenase)
